Gene set: abnormal respiratory motile cilium morphology
Species: Homo sapiens
Database: Harmonizome dataset HPO Gene-Disease Associations
Description: Abnormal arrangement of the structures of the axoneme, which is the cytoskeletal structure that forms the inner core of the motile cilium and displays a canonical 9 + 2 microtubular pattern of motile cilia studded with dynein arms. (Human Phenotype Ontology, HP_0005938)
Link: http://compbio.charite.de/hpoweb/showterm?id=HP:0005938
Set type: phenotype
Association: gene-phenotype associations by mapping disease genes to disease phenotypes
Measurement: association by data aggregation

Genes (14):
NME8, DNAAF11, DNAAF1, ODAD1, RSPH4A, CCDC40, RSPH9, DNAAF3, DNAAF19, DNAAF2, DNAL1, CCDC39, DNAAF5, DNAI1
